methionine synthase activity
Xenopus laevis, Gene Ontology annotations

Catalysis of the reaction: (6S)-5-methyl-5,6,7,8-tetrahydrofolate + L-homocysteine = (6S)-5,6,7,8-tetrahydrofolate + L-methionine.

Identifier: GO:0008705
Synonyms: 5-methyltetrahydrofolate-homocysteine S-methyltransferase activity; cobalamin-dependent methionine synthase activity
Parent terms: is a S-methyltransferase activity
Aspect: molecular function
Evidence codes: IEA electronic annotation

Genes annotated directly (1):
- mtr.L (5-methyltetrahydrofolate-homocysteine methyltransferase L homeolog): enables, IEA
